Organism: Homo sapiens
Source: Harmonizome

## l-phenylalanine aminotransferase activity
Catalysis of the transfer of an amino group from L-phenylalanine to an acceptor, usually a 2-oxo acid. (Gene Ontology, GO_0070546)
Genes: KYAT1, GOT1, GOT2, TAT

## transposase activity
Catalysis of the transposition of transposable elements or transposons. Transposases are involved in recombination required for transposition and are site-specific for the transposon/transposable element. (Gene Ontology, GO_0004803)
Genes: SETMAR, THAP9, VRTN, ZBED1

## glucan 1,3-alpha-glucosidase activity
Catalysis of the hydrolysis of terminal (1->3)-alpha-D-glucosidic links in 1,3-alpha-D-glucans. (Gene Ontology, GO_0033919)
Genes: GANAB

## carbamoyl-phosphate synthase (ammonia) activity
Catalysis of the reaction: 2 ATP + CO(2) + H(2)O + NH(4)(+) = 2 ADP + carbamoyl phosphate + 5 H(+) + phosphate. (Gene Ontology, GO_0004087)
Genes: CAD, CPS1

## complement receptor activity
Combining with any component or product of the complement cascade and transmitting the signal from one side of the membrane to the other to initiate a change in cell activity. (Gene Ontology, GO_0004875)
Genes: C3AR1, C5AR1, CR1, CR2

## ctp synthase activity
Catalysis of the reaction: ATP + UTP + NH3 = ADP + phosphate + CTP. (Gene Ontology, GO_0003883)
Genes: CTPS1, CTPS2

## 3,4-dihydrocoumarin hydrolase activity
Catalysis of the reaction: 3,4-dihydrocoumarin + H2O = 3-(2-hydroxyphenyl) propionate. (Gene Ontology, GO_0018733)
Genes: PON3

## angiotensin receptor activity
Combining with angiotensin to initiate a change in cell activity. (Gene Ontology, GO_0001595)
Genes: AGTR1, AGTR2, AGTRAP, MAS1, RXFP4

## n1-acetylspermine:oxygen oxidoreductase (3-acetamidopropanal-forming) activity
Catalysis of the reaction: H(2)O + N(1)-acetylspermine + O(2) = 3-acetamidopropanal + H(2)O(2) + spermidine. (Gene Ontology, GO_0052903)
Genes: PAOX

## beta-3 adrenergic receptor binding
Interacting selectively and non-covalently with a beta-3 adrenergic receptor. (Gene Ontology, GO_0031699)
Genes: ADRB3, ARRDC3

## n-acetyllactosaminide alpha-2,3-sialyltransferase activity
Catalysis of the reaction: CMP-N-acetylneuraminate + beta-D-galactosyl-1,4-N-acetyl-D-glucosaminyl-glycoprotein = CMP + alpha-N-acetylneuraminyl-2,3-beta-D-galactosyl-1,4-N-acetyl-D-glucosaminyl-glycoprotein. (Gene Ontology, GO_0008118)
Genes: ST3GAL3

## calmodulin-dependent protein phosphatase activity
Catalysis of the reaction: protein serine/threonine phosphate + H2O = protein serine/threonine + phosphate, dependent on the presence of calcium-bound calmodulin. (Gene Ontology, GO_0033192)
Genes: PPM1A, PPM1F, PPP3CA, PPP3CB

## arachidonate 15-lipoxygenase activity
Catalysis of the reaction: arachidonate + O2 = (5Z,8Z,11Z,13E)-(15S)-15-hydroperoxyicosa-5,8,11,13-tetraenoate. (Gene Ontology, GO_0050473)
Genes: ALOX15, ALOX15B, PTGS2

## apelin receptor binding
Interacting selectively and non-covalently with an apelin receptor. (Gene Ontology, GO_0031704)
Genes: APLN

## galactosylgalactosylxylosylprotein 3-beta-glucuronosyltransferase activity
Catalysis of the reaction: UDP-glucuronate + 3-beta-D-galactosyl-4-beta-D-galactosyl-O-beta-D-xylosylprotein = UDP + 3-beta-D-glucuronosyl-3-beta-D-galactosyl-4-beta-D-galactosyl-O-beta-D-xylosylprotein. (Gene Ontology, GO_0015018)
Genes: B3GAT1, B3GAT2, B3GAT3

## 5'-deoxyribose-5-phosphate lyase activity
Catalysis of the beta-elimination of the 5' deoxyribose-5-phosphate at an abasic site in DNA where a DNA-(apurinic or apyrimidinic site) lyase has already cleaved the C-O-P bond 3' to the apurinic or apyrimidinic site. (Gene Ontology, GO_0051575)
Genes: HMGA2, POLQ, XRCC5, XRCC6

## parathyroid hormone receptor activity
Combining with parathyroid hormone to initiate a change in cell activity. (Gene Ontology, GO_0004991)
Genes: PTH1R, PTH2R

## thymidylate synthase activity
Catalysis of the reaction: 5,10-methylenetetrahydrofolate + dUMP = 7,8-dihydrofolate + thymidylate. (Gene Ontology, GO_0004799)
Genes: TYMS

## pristanate-coa ligase activity
Catalysis of the reaction: ATP + pristanate + CoA = AMP + diphosphate + pristanoyl-CoA. (Gene Ontology, GO_0070251)
Genes: SLC27A2

## crossover junction endodeoxyribonuclease activity
Catalysis of the endonucleolytic cleavage at a junction such as a reciprocal single-stranded crossover between two homologous DNA duplexes (Holliday junction). (Gene Ontology, GO_0008821)
Genes: GEN1, RAD51C, SLX4, TEFM, XRCC3

## gamma-glutamyl carboxylase activity
Catalysis of the reaction: peptidyl-glutamate + reduced vitamin K + CO2 + O2 = peptidyl-gamma-carboxyglutamate + vitamin K epoxide. (Gene Ontology, GO_0008488)
Genes: GGCX

## transketolase activity
Catalysis of the reversible transfer of a 2-carbon ketol group (CH2OH-CO-) from a ketose phosphate donor to an aldose phosphate acceptor. (Gene Ontology, GO_0004802)
Genes: TKT, TKTL1, TKTL2

## trimethylamine receptor activity
Combining with the biogenic amine trimethylamine to initiate a change in cell activity. (Gene Ontology, GO_1990081)
Genes: TAAR5

## fat10 activating enzyme activity
Catalysis of the activation of the small ubiquitin-related modifier FAT10, through the formation of an ATP-dependent high-energy thiolester bond. (Gene Ontology, GO_0019780)
Genes: UBA6

## flavonoid 3'-monooxygenase activity
Catalysis of the reaction: a flavonoid + NADPH + H+ + O2 = 3'-hydroxyflavonoid + NADP+ + H2O. (Gene Ontology, GO_0016711)
Genes: CYP1A1

## thiamin-triphosphatase activity
Catalysis of the reaction: H(2)O + thiamine triphosphate = H(+) + phosphate + thiamine diphosphate. (Gene Ontology, GO_0050333)
Genes: THTPA

## glycerophosphocholine phosphodiesterase activity
Catalysis of the reaction: H2O + L-1-glycero-3-phosphocholine = glycerol-3-phosphate + choline. (Gene Ontology, GO_0047389)
Genes: GPCPD1

## aspartate n-acetyltransferase activity
Catalysis of the reaction: L-aspartate + acetyl-CoA = N-acetyl-L-aspartate + CoA + H(+). (Gene Ontology, GO_0017188)
Genes: ASPNAT

## 3-oxoacyl-[acyl-carrier-protein] reductase (nadph) activity
Catalysis of the reaction: (3R)-3-hydroxyacyl-[acyl-carrier protein] + NADP+ = 3-oxoacyl-[acyl-carrier protein] + NADPH + H+. (Gene Ontology, GO_0004316)
Genes: FASN

## acetyl-coa hydrolase activity
Catalysis of the reaction: acetyl-CoA + H(2)O = acetate + CoA + H(+). (Gene Ontology, GO_0003986)
Genes: ACOT12, ACOT9, NUDT7


Collection: GO Molecular Function Annotations 2015
